# congenital disorder of glycosylation type IIp

Organism: Saccharomyces cerevisiae S288C
Source: Alliance of Genome Resources disease annotations
Evidence codes: ISS sequence or structural similarity

A congenital disorder of glycosylation type II that has material basis in an autosomal recessive mutation of the TMEM199 gene on chromosome 17q11.2.

Associated genes (1):
- VPH2 (Vph2p): implicated, ISS based on VMA12 (Hsa) PMID:26833330

Identifier: DOID:0070268
Synonyms: carbohydrate deficient glycoprotein syndrome type IIp; CDG2P; CDG IIp; CDGIIp; CDG syndrome type IIp; congenital disorder of glycosylation type 2P
Parent terms: is a congenital disorder of glycosylation type II; is a autosomal recessive disease
